Pathway: Class I PI3K signaling events mediated by Akt
Species: Mus musculus
Database: NCI-Nature Pathway Interaction Database, Enrichment Map gene sets
Note: members projected from human orthologs

Genes (34):
Akt1, Akt2, Akt3, Bad, Bcl2l1, Casp9, Cdkn1a, Cdkn1b, Chuk, Foxo1, Foxo3, Foxo4, Gsk3a, Gsk3b, Hsp90aa1, Kpna1, Map3k5, Mapkap1, Mlst8, Mtor, Pdpk1, Prkaca, Prkdc, Raf1, Rictor,
Sfn, Slc2a4, Src, Tbc1d4, Ywhab, Ywhae, Ywhag, Ywhah, Ywhaz
